Organism: Homo sapiens
Source: Harmonizome dataset HMDB Metabolites of Enzymes
Set type: metabolite
Association: protein-metabolite associations by manual literature curation
Measurement: association by literature curation

Genes (108):
AGK, AKAP13, ARAF, ARHGAP29, ARHGAP45, ARHGEF2, ARHGEF28, AWAT1, AWAT2, BRAF, CDC42BPA, CDC42BPB, CDC42BPG, CDIPT, CDS1, CDS2, CEL, CHPT1, CIT, DAGLA, DAGLB, DEF8, DGAT1, DGAT2, DGAT2L6,
DGKA, DGKB, DGKD, DGKE, DGKG, DGKH, DGKI, DGKK, DGKQ, GAL3ST1, GMIP, KSR1, KSR2, LIPC, LIPE, LIPF, LIPG, LPL, MOGAT1, MOGAT2, MOGAT3, MYO9B, PCYT1A, PGS1, PITPNM1,
PLCB1, PLCB2, PLCB3, PLCB4, PLCD1, PLCD3, PLCD4, PLCE1, PLCG1, PLCG2, PLCH1, PLCH2, PLCZ1, PLEKHM1, PLEKHM3, PLPP1, PLPP2, PLPP3, PNLIP, PNLIPRP1, PNLIPRP2, PNLIPRP3, PNPLA2, PNPLA3, PNPLA4,
PRKCA, PRKCB, PRKCD, PRKCE, PRKCG, PRKCH, PRKCI, PRKCQ, PRKCZ, PRKD1, PRKD2, PRKD3, RAF1, RAPGEF2, RASGRP1, RASGRP2, RASGRP4, RASSF1, ROCK1, ROCK2, SGMS1, SGMS2, SLC27A1, STAC3, TNS2,
TRPC3, TRPC6, TRPC7, UNC13A, UNC13B, UNC13C, VAV2, VAV3

Set: DG(15:0/0:0/24:1n9)
Link: http://www.hmdb.ca/metabolites/HMDB55994
